Organism: Homo sapiens
Source: Enrichr library Rummagene signatures
Set type: gene sets mined from supplementary tables of open-access papers
Resource: https://rummagene.com/

Labelled down (27):
EFNB3 KRT6C CHST2 KRT6A CYP4F22 DAPK1 CYFIP2 SMTN LIPG MYBPHL ANTXR2 ST3GAL5 KIAA0040 AJAP1 RAPGEF3 POU2F3 KRT6B SDK2 IGFL4 MFAP5 PLA2G4E IGFL3 INPP5D IGFL2 SPRR1B
CSMD3 PAQR5

Gene list: PMC5094076-12864 2016 3203 MOESM6 ESM.xlsx-Down-Gene 1
Study: PMC5094076
